Organism: Homo sapiens
Source: ChEA3 tissue library, lung
Content: genes co-expressed with the factor in samples of this tissue

Co-expressed genes (300):
CLDN25, RP11-813N20.2, AC016907.2, AGGF1P4, OR6C74, RP11-554D14.1, RP11-670N15.2, RP11-81M19.1, RP11-267M23.6, GVINP2, TRIM43CP, RP1-272E8.2, RP11-597A11.3, RP13-977E11.1, CCNB2P1, ZNF971P, RP11-586E1.1, CTD-2557P19.4, TGM7, AC103564.6, DCT, PHOX2B, BRD7P5, IMPG2, NEUROG1,
PDC, NPS, CENPIP1, RBP3, ASS1P4, OR10H4, C7orf33, RP11-1081L13.3, RP1-59B16.1, AMER2, AF146191.8, RP3-428A13.1, ATOH7, AP001425.14, PRSS58, RPL12P45, TLX2, OR4C9P, RP3-492P14.2, ICE2P2, OR4A46P, OR4C46, RP4-614C10.3, BSNDP4, VN1R70P,
MYH6, RP11-335L23.2, CTD-2564P9.3, CH507-236L23.4, RP11-983G14.2, CTC-235G5.2, FAM90A6P, RP11-603B13.1, AC007115.3, AC079776.6, RP11-589F4.2, SETP15, OR52E6, RP11-775A1.2, AC063976.1, EXTL2P1, OR5L2, MARK2P15, RP4-555N2.4, USP17L18, AC012075.1, IGHEP1, RP11-466G12.3, ASS1P11, AC006022.4,
ACTRT1, CSHL1, RP11-60C6.3, CRYAA, EEF1DP8, AC073135.2, MTND2P11, SPPL2C, FAF2P1, RP11-983G14.5, RAB42P1, RP11-296C13.1, UBTFL5, RP11-127H13.1, RP11-659P15.2, HM190170.1, OR4A18P, RP11-61D1.3, AC062016.3, ST13P14, OR11H6, OR4C14P, SAPCD2P4, ZNF285CP, SPMIP7,
OR4A43P, TACC1P1, MMP26, RP11-382F24.1, RP11-278L15.3, RP11-87O11.1, RP11-810K23.10, CCDC166, KRTAP4-6, SCGB1D1, ANKRD26P2, KRTAP12-2, LL0XNC01-221F2.2, RP11-59E19.3, OR9L1P, PGBP, RP11-158N24.1, OR6B2, CDK2AP2P3, RP11-68L18.2, MTND4P34, OR11H4, CLDN17, RBPJL, RP11-314A15.2,
MRGPRX4, SLITRK2, MTCYBP29, PTCD2P2, OR2M5, OR2M4, RAC1P8, TUBA3GP, RP11-560A7.1, OR10A2, FAM47C, RAET1M, MTND5P23, RP11-368M16.10, RP11-449H3.1, AMYP1, RP11-521C20.1, VN1R96P, OR9A1P, AC018634.9, RP11-407P18.1, PPP1R26P4, SSU72L2, AC111200.7, OR1G1,
INSM2, RP3-347M6.2, UBTFL1, FGF3, NKX6-3, CICP18, PLPPR5, CTC-344H19.6, OTX2, CENPUP1, UGT2B26P, CTD-2619J13.1, OR4A50P, RPSAP32, GLRA2, MTCO1P8, MYCLP2, RP5-996D20.3, OR11K2P, OR4V1P, SLC16A1P1, RP11-651J20.1, RP3-468B3.4, ANHX, IFNWP18,
RP11-123G9.1, ASNSP6, UGT2B25P, SPACA1, RP11-107P7.2, DUX4L20, DUX4L22, DUX4L23, DUX4L24, POM121L8P, MGAT2P2, SEPHS1P6, RP11-638L3.2, OR4G1P, RP13-359K18.1, RP11-282M16.1, RESP18, TRIM60P19, UBTFL2, RP11-366N18.2, NEFM, CTC-209L16.1, TUBBP11, OR8A3P, NENFP3,
PHB1P17, FAM166AP1, RP11-342M3.2, RP11-614F17.1, RP11-463J7.1, AP000593.5, RP11-641C17.4, AC004837.3, AF003529.2, GPRASP3P1, PGAM3P, OR7E121P, RP11-639F1.2, MTCYBP15, AC092646.1, CTD-2336H13.1, HNRNPCP9, NMNAT1P2, RP11-646J21.7, OR5M8, RP11-323K10.1, IQCJ, CYP11B2, PRM1, RP1-37N7.6,
RP11-359P18.1, OR51F5P, TRPC7, GHC-602D8.2, FAM47B, RP11-278L15.4, RP11-399D15.1, OR52M2P, RP11-386I14.2, RP11-321E2.8, RP11-216F5.1, CTAGE14P, AC004899.3, RP11-119H12.3, OR5B2, RP11-56P9.11, RP11-769N21.2, CFHR5, OR5AQ1P, RP11-529P9.1, Z84721.4, LRRC34P1, VN1R104P, PABPC1L2B, RP11-160H12.3,
TNP2, IGHV3-57, LRIT1, GABRG1, AC092170.1, OR1X5P, CTD-2350C19.5, NPIPB8, OSBPL9P4, NEK4P3, SIGLEC28P, CEACAM18, CTC-311G1.2, EIF4EBP2P3, GCSHP1, OR4A7P, OR51B2, RP11-313I2.10, ZNF648, AKR7A2P1, OR6M3P, AC010153.3, FNDC3CP, WEE2, RP11-172C16.5,
PVALEF, GK2, OR4U1P, MTND5P18, CTD-2336O2.4, IGLVI-38, OR6T1, UBE2DNL, PIP5K1P2, AC068287.1, OR52Z1, CTC-360J11.5, RP11-745K9.2, MAGEA7P, AC009947.2, RP11-512G4.1, MTND1P31, FAM8A3P, CHMP1AP1, RP11-500M10.1, RP11-654F3.1, ASS1P9, RP4-630C24.1, RPP40P1, RP11-274E7.1

Transcription factor: POU3F4 (POU class 3 homeobox 4)
